# Loeys-Dietz syndrome 2

Organism: Homo sapiens
Source: Rat Genome Database disease ontology annotations
Evidence codes: IAGP association of genotype and phenotype

A Loeys-Dietz syndrome that has material basis in heterozygous mutation in the TGFBR2 gene on chromosome 3p24.

Genes annotated directly (5):
- ACOX1 (acyl-CoA oxidase 1): IAGP from ClinVar PMID:25741868
- FBN1 (fibrillin 1): IAGP from ClinVar; IAGP from ClinVar PMID:10464652; IAGP from ClinVar PMID:10486319; 37 more
- TGFBR2 (transforming growth factor beta receptor 2): IAGP from ClinVar; IAGP from OMIM; IAGP from ClinVar PMID:12202987; 21 more
- TMPO (thymopoietin): IAGP from ClinVar PMID:23861362; IAGP from ClinVar PMID:24033266; IAGP from ClinVar PMID:25741868; 1 more
- TMPO-AS1 (TMPO antisense RNA 1): IAGP from ClinVar PMID:28492532

Identifier: DOID:0070234
Synonyms: AAT3; familial thoracic aortic aneurysm 3; LDS2; Loeys-Dietz Syndrome, Type 2; Loeys-Dietz Syndrome, Type 2b; Marfan syndrome/Loeys-Dietz syndrome/familial thoracic aortic aneurysms and dissections
Parent terms: is a Loeys-Dietz syndrome; is a thoracic aortic aneurysm
